Organism: Rattus norvegicus
Source: miEAA, GO Annotations indirect mature

microRNAs (5):
- rno-miR-195-5p
- rno-miR-25-3p
- rno-miR-34a-3p
- rno-miR-92b-3p
- rno-miR-93-5p

microRNA set: positive regulation of protein tyrosine kinase activity (GO:0061098)
